positive regulation of cardiac endothelial to mesenchymal transition (GO:0062000)
Homo sapiens, miEAA, GO Annotations mature

microRNAs (1):
hsa-miR-342-5p
